cyclin-dependent protein serine/threonine kinase activity (GO:0004693)
Drosophila melanogaster, FlyEnrichr library GO Molecular Function 2018

Set type: genes annotated to a Gene Ontology molecular function

Genes (17):
Cdc2rk, Pitslre, Mat1, Cdk4, CG6800, Cdk12, Eip63E, CycH, Cdk5, Prp4k, Cdk8, Cdk2, Cdk1, CG7236, Pk34A, Cdk7, Cdk9
